# ZNF433 (zinc finger protein 433)

Organism: Homo sapiens
Source: ChEA3 tissue library, osteoblast
Content: genes co-expressed with the factor in samples of this tissue

Co-expressed genes (300):
ARFIP1, WDR47, SLC9A6, ATRN, RELCH, ZDHHC21, UBR3, EXOC8, FKTN, MTPN, MFAP3, SHOC2, EVI5, PALS1, MAN1A2, PJA2, NAP1L3, MINDY3, RAB6A, DNAJC3, ZNF616, AP1G1, SGMS2, SOS2, SYNJ1,
CALU, OCRL, ZBTB11, ZNF41, HOOK3, GNAQ, PAFAH1B1, TMEM181, ZNF134, DOCK7, ZNF441, LMBR1, KLHL20, BMPR2, LMBRD2, AKAP11, BTBD7, CAMSAP2, FBXO28, AFF4, LUZP1, MMGT1, RAB3GAP1, ELMOD2, TMED10,
ZNF287, SEC24B, EDEM3, STAM2, WWP1, MIGA1, MTMR9, MAP4K5, UBA5, HCFC2, LEMD3, ATP11B, PTAR1, FHIP2A, MAPK1, ZNF14, TMED7, SLC30A9, TMEM87A, SETD7, DHX29, SECISBP2L, ZNF112, CRYBG3, LRP6,
ZNF12, BAG5, SOS1, MARCHF7, TRAPPC11, MTDH, GNG12, SCAF11, ARMCX5, ANO6, PPP2R5E, ZNF449, DCUN1D4, PICALM, ABI1, CPNE3, RP11-113D6.10, TM9SF2, ZFP28, LPGAT1, EXOC5, RNF19A, TM9SF3, ZNF542P, KLHL9,
MAGT1, RC3H2, BMI1, ZNF700, TMEM117, TMEM167B, DPP8, VEZT, PRDM10, KLHDC10, ZNF136, WDR26, PDIK1L, RABGEF1, RBAK, KIAA0232, ABHD13, UGGT2, EXOC1, CLOCK, ARHGAP35, EIF2AK3, MBTPS2, TTC3P1, OR2C3,
SMIM14, FNDC3B, MORC3, RNF111, SCAMP1, NEMF, LATS1, ZDHHC17, ZBTB6, HYCC2, FAM3C, RALGAPB, NCKAP1, RAB3GAP2, VPS4B, ZNF148, GSK3B, ATL1, RNF139, ARSB, DORIP1, CLCC1, TMEM168, SLC30A4, DNAJB14,
ZNF816, NEK7, RP11-266K4.1, ZNF615, SCYL2, DTWD2, DSTNP1, POLK, EPDR1, ZHX1, HS2ST1, FBXL17, RPS6KA3, SEL1L, ZNF398, PLEKHA8, KMT5B, SPOPL, KLHL28, TMTC3, MAN2A1, DPY19L3, MOB1B, RP11-611L7.2, MTMR12,
RNF11, IQGAP1, EIF4E3, PIGN, SH3GLB1, KIF1B, LRP12, JKAMP, AGL, CTTNBP2NL, STX6, TRPC1, ZNF491, ARB2A, IBTK, MAP9, ZNF304, LNPEP, PCDHGB3, UBR1, SLC22A16, RNF6, PAK2, YY2, FARP2,
SPTLC2, TNKS2, MYO5A, USP38, ATP7A, PGM3, AP4E1, FBXW11, KCNAB1, UTP14C, ZNF597, BRAF, DNAH10OS, ANKRD46, STX12, MICU3, RIOK3, SPTLC1, SEC24D, ANKRD13C, KIFAP3, ZXDB, GPATCH2L, ZNF800, SACM1L,
PP2D1, ENTPD5, CLTC, ZFR, AZIN1, PCDHGA2, HEATR5B, CDC50A, IPO8, TMX3, TRAF6, RPS18P9, MINDY2, ZNF45, OXSR1, MYO1B, LPCAT2, POLR3B, TAOK1, ZNF569, AC069282.6, TMEM87B, PDZD8, GTF2A1, CDK6,
PPP3CC, SMAP1, LRRC37BP1, WDFY1, ANKRD6, ATP6AP2, CHIC1, ARID4B, ATF6, SGPP1, GALNT2, POGLUT1, WDR44, ITFG1, RUFY2, BRD10, TAX1BP1, UBE3A, GLYAT, SAMD8, VCL, MON2, RSF1, TOR1B, GNPDA2,
PRKACB, ADAM9, AMMECR1L, EPRS1, FER, ZMYND11, PDPK1, UPRT, TOMM70, SPAG9, ITCH, ZNF25, PGGT1B, NECAP1, CMTM4, ODR4, XPNPEP1, GNB4, PHKB, NAA25, RP11-507K12.1, PIK3CA, NAPEPLD, SEC31A, SLC37A3
